Reduced subcutaneous adipose tissue
Homo sapiens, DisGeNET, all sources

UMLS: C1857657
Class: Finding

Score 0.1 to 0.3 (21):
ATP6V1E1, CAV1, ERCC8, ERCC6, FBN1, FH, IGF1R, LMNA, MIPEP, PLIN1, PPARG, SLC2A2, TGFB1, TOP3A, AGPAT2, POLR3A, BSCL2, SLC25A24, SOX18, RBM28, PTF1A
